Tceal8
Mus musculus, miEAA, miRTarBase mature

microRNAs (4):
mmu-miR-3066-5p, mmu-miR-453, mmu-miR-384-3p, mmu-miR-3089-5p
